Organism: Rattus norvegicus
Source: Rat Genome Database disease ontology annotations
Further genes annotated only to more specific terms: 747
Evidence codes: IMP mutant phenotype; ISO sequence orthology

Genes annotated directly (14):
- Tbce (tubulin folding cofactor E): ISO from CTD PMID:12389028
- Sdc4 (syndecan 4): IMP PMID:15001228
- Casp8 (caspase 8): ISO PMID:16443785
- Il2 (interleukin 2): ISO PMID:21574159
- Dock8 (dedicator of cytokinesis 8): susceptibility, ISO PMID:25724123
- Cdhr3 (cadherin-related family member 3): ISO PMID:39389125
- Il10 (interleukin 10): ISO PMID:22668804
- Nod2 (nucleotide-binding oligomerization domain containing 2): ISO PMID:21669398
- Mbl2 (mannose binding lectin 2): susceptibility, ISO PMID:24453114
- Casp9 (caspase 9): ISO PMID:16443785
- RT1-Bb (RT1 class II, locus Bb): onset, ISO PMID:16987934
- Casp3 (caspase 3): ISO PMID:16443785
- RT1-Db1 (RT1 class II, locus Db1): onset, ISO PMID:16987934
- Crp (C-reactive protein): ISO PMID:23937512

Disease: bacterial infectious disease
A disease by infectious agent that results in infection, has material basis in Bacteria.
Identifier: DOID:104
Synonyms: bacterial infection; bacterial infections
Parent terms: is a Bacterial Infections and Mycoses
Child terms with annotated genes: bacterial sepsis (180); primary bacterial infectious disease (209); commensal bacterial infectious disease (75); opportunistic bacterial infectious disease (3); infective endocarditis (1); urinary tract infection (17); pelvic inflammatory disease (11); osteomyelitis (19); dental caries (6); bacterial vaginosis (1); bacterial gastritis (4); periodontitis (121); rheumatic myocarditis (4); Immunodeficiency 68 (1); Spirochaetales Infections (20); Central Nervous System Bacterial Infections (48); Gram-Positive Bacterial Infections (260); Bacterial Skin Diseases (24); Immunodeficiency 67 (4); Sexually Transmitted Diseases (233); Bacteremia (180); Bacterial Eye Infections (21); Bacterial Lung Diseases (164); Gram-Negative Bacterial Infections (212)
